Disease: papillary thyroid carcinoma
Species: Drosophila melanogaster
Database: Alliance of Genome Resources disease annotations
Description: A differentiated thyroid gland carcinoma that is characterized by the small mushroom shape of the tumor which has a stem attached to the epithelial layer and arises from the follicular cells of the thyroid gland.
Identifier: DOID:3969
Synonyms: familial nonmedullary thyroid cancer; nonmedullary thyroid carcinoma; NONMEDULLARY THYROID CARCINOMA, PAPILLARY; PACT; papillary carcinoma of the thyroid gland; papillary carcinoma of thyroid
Parent terms: is a differentiated high-grade thyroid carcinoma; is a papillary adenocarcinoma
Evidence codes: IEA electronic annotation

Associated genes (25):
- CG32409 (uncharacterized protein): implicated via orthology, IEA based on RRS1 (Sce)
- p53 (p53): implicated via orthology, IEA based on TP53 (Hsa)
- CatB (Catalase B): marker via orthology, IEA based on CAT (Hsa)
- RunxA (Runt related A): marker via orthology, IEA based on RUNX3 (Hsa)
- XRCC1 (XRCC1): implicated via orthology, IEA based on XRCC1 (Hsa)
- scro (scarecrow): implicated via orthology, IEA based on NKX2-1 (Hsa)
- arm (armadillo): marker via orthology, IEA based on CTNNB1 (Hsa)
- RunxB (Runt related B): marker via orthology, IEA based on RUNX3 (Hsa)
- usp (ultraspiracle): marker via orthology, IEA based on RXRG (Hsa)
- Mipp2 (Multiple inositol polyphosphate phosphatase 2): implicated via orthology, IEA based on MINPP1 (Hsa)
- tefu (telomere fusion): implicated via orthology, IEA based on ATM (Hsa)
- fs(1)h (female sterile (1) homeotic): marker via orthology, IEA based on BRD4 (Hsa)
- CG8064 (uncharacterized protein): implicated via orthology, IEA based on WDR3 (Hsa)
- Cat (Catalase): marker via orthology, IEA based on CAT (Hsa)
- CycD (Cyclin D): marker via orthology, IEA based on CCND1 (Hsa)
- Tm2 (Tropomyosin 2): marker via orthology, IEA based on TPM3 (Hsa)
- Raf (Raf oncogene): implicated via orthology, IEA based on BRAF (Hsa), Braf (Mmu), Braf (Rno); IEA based on BRAF (Hsa)
- Pc (Polycomb): marker via orthology, IEA based on CBX7 (Hsa)
- pan (pangolin): marker via orthology, IEA based on LEF1 (Hsa)
- Ras85D (Ras oncogene at 85D): implicated via orthology, IEA based on HRAS (Hsa), NRAS (Hsa)
- RapGAP1 (Rap GTPase activating protein 1): marker via orthology, IEA based on RAP1GAP (Hsa)
- run (runt): marker via orthology, IEA based on RUNX3 (Hsa)
- trr (trithorax-related): implicated via orthology, IEA based on KMT2D (Hsa)
- Mipp1 (Multiple inositol polyphosphate phosphatase 1): implicated via orthology, IEA based on MINPP1 (Hsa)
- Myc (Myc): marker via orthology, IEA based on MYC (Hsa)
